mmu-miR-1843b-5p
Mus musculus, DIANA-TarBase v9

Targets supported by HITS-CLIP (236):
Dock8, Golgb1, Parp8, Ggta1, Dbt, Csf1r, Klf3, Ints8, Clk4, Zfhx3, Slc4a7, Dock11, Atxn7l1, Elmo1, Zmiz1, Ahnak, Pcf11, Inpp4b, Tnrc6a, Rnf213, Brd1, Samd4b, Havcr2, Ewsr1, Mecp2,
Atp5f1d, Tpr, Ap3d1, Lrp1, Dock2, Kmt5b, Lhfpl2, Pitrm1, Anxa2, Dhx36, Pikfyve, Zfp36l2, Atf6b, Kremen1, Baz2a, Hipk2, Mmp13, Specc1l, Slc36a1, St8sia4, Mycbp2, Hnrnpul2, Ccdc88b, Gm17087, Lpcat2,
Kmt5a, Srcap, Ubn2, Pold3, Prrc2c, Rnf111, Alcam, Psma6, Nipa2, Usp31, Rlim, Setdb2, Herc3, S100a6, Fndc3a, Ube4a, Herc1, Tlr13, Klf7, Arpc1b, Myo1e, Arf6, Lats1, Kmt2e, Pon3,
Ss18, Sgk3, Antxr2, Exoc6, Trpm7, Rreb1, Ddx3x, Atad1, Foxp1, Hnrnpk, R3hdm2, Pdlim7, Med12, Rbsn, Kat6a, Cltc, Wdr13, Vezf1, Nckap1l, Gtf3c2, Epb41l2, Rbbp5, Golga3, Phc3, Naa15,
Socs1, Tet3, Dapk1, Tanc2, Vps13c, Drg1, Myh9, Vim, Plk2, Dab2, Tmem179b, Spcs2, Iqgap1, Spred1, Sdc4, Ncoa3, Ankrd12, Klf10, Tgfbi, Prex1, Rapgef1, Cd151, Ist1, Hsp90b1, Fnbp1l,
Eif4b, Plekha3, Odc1, Cybb, Ugp2, Vipas39, Mbnl2, Bmpr2, Zbtb7a, Lrrc8c, Nrp2, Rabl6, Adora2b, Tpp1, Anpep, Serinc1, Pou2f2, Akap13, Ralgps1, Ube2k, Ncor2, Eif5, Sash1, Npc1, Slc35f6,
Wdfy4, Rabep1, Ankhd1, Qki, Samd8, Dync1li2, Map3k8, Ppp3ca, Arhgap4, Zfp91, Zbtb4, Tec, Agpat3, Sos2, Cux1, Sptlc2, Suz12, Dhx57, Atg4d, Myo9b, Gmfb, Ctsc, Nfat5, Eif5b, Srrm2,
Mbnl1, Celf2, Ppm1k, Clip1, Haus6, Setd1a, Arhgap17, Rsrc2, Rap2a, Axl, Arhgdia, R3hdm1, Luzp1, Gnai2, Wdr33, Lcp1, Atad2, Sbf1, Vps26c, Srrt, Nfkbiz, Pls3, Ecd, Fubp1, Bdp1,
Pik3ap1, Ids, Hnrnpul1, Macf1, Birc6, Rere, Arhgap45, Uty, Zranb3, Flna, Cmip, Chd8, Myof, Skil, Trio, Arhgap30, Ccnj, Lyst, Dhrs3, Fbxl17, Arid4b, Ankrd17, Alkbh8, Tmem131, Fnip2,
Tpm3, Setd5, Wdr48, Scamp5, Chtf8, Evi2, Tmf1, Rgs2, Rev3l, Rbms1, Klf6
